Organism: Caenorhabditis elegans
Source: Gene Ontology annotations
Aspect: molecular function
Evidence codes: IBA biological aspect of ancestor; IDA direct assay; IEA electronic annotation; ISS sequence or structural similarity; NAS non-traceable author statement

Genes annotated directly (9):
- cdc-14: enables, IDA (has input zen-4) PMID:15282614
- cdc-25.1: enables, ISS PMID:9918692
- cdc-25.3: enables, ISS PMID:9651482
- cnep-1: enables, ISS
- fem-2: enables, IDA PMID:11559703
- pph-5: enables, IDA PMID:26593036; IEA
- scpl-3 (CTD small phosphatase-like protein 3;FCP1 homology domain-containing protein): enables, IBA; IEA
- tax-6: enables, IDA (has input arrd-17) PMID:22300764
- W09H1.1: enables, IBA

Genes annotated directly: enables, IEA (5):
F28C6.8, fcp-1, gsp-1, pef-1, ssup-72

Complexes and other annotated entities (9):
- Hsp90-cdc-37-pph-5 phosphatase complex: enables, NAS PMID:20880838
- PP2A-F43B10.1 phosphatase complex: enables, NAS PMID:23336080
- PP2A-F47B8.3 phosphatase complex: enables, NAS PMID:23336080
- PP2A-PPTR-1 phosphatase complex: enables, NAS PMID:23336080
- PP2A-PPTR-2 phosphatase complex: enables, NAS PMID:23336080
- PP2A-RSA-1 phosphatase complex: enables, NAS PMID:23336080
- PP2A-SUR-6 phosphatase complex: enables, NAS PMID:21497766
- PP2A-T22D1.5 phosphatase complex: enables, NAS PMID:23336080
- RSA centrosome-targeting complex: enables, NAS PMID:17218259

Further genes annotated to more specific terms (161):
acp-2 B0207.1 B0280.11 C02B10.6 C04F12.8 C06A1.3 C07E3.4 C09H5.7 C15H7.3 C16A3.2 C17H12.3 C17H12.5 C18E9.7 C23G10.1 C24F3.2 C24H11.1 C24H11.2 C25A6.1 C27B7.6 C33F10.8 C33H5.16 C34D4.2 C43E11.5 C46A5.1 C47A4.3
C48B6.4 C50F2.5 C55B7.3 cdc-25.2 cdc-25.4 clr-1 daf-18 dep-1 egg-3 egg-4 egg-5 eya-1 F10G8.1 F13D11.3 F20D6.6 F20H11.4 F22D6.9 F23B12.1 F25B3.4 F25H5.7 F26A3.4 F26B1.5 F33G12.6 F35C11.2 F36H1.3
F36H12.10 F38H4.4 F40E3.5 F40G12.10 F42C5.5 F42G8.8 F44B9.9 F47B3.1 F47B3.2 F47B3.6 F47B3.7 F49E11.7 F52H3.6 F54F12.1 F55F8.7 F57H12.5 F58G1.3 gsp-2 gsp-3 gsp-4 hpo-7 ida-1 ilkp-1 K07F5.6 K07F5.8
K09F6.3 let-92 lip-1 M01A12.4 M04G7.2 M05B5.1 M05D6.3 moa-1 oga-1 ogt-1 pdp-1 pgam-5 phip-1 phlp-2 pir-2 pph-1 pph-2 pph-4.1 pph-4.2 pph-6 pph-7 ppm-1.A ppm-1.D ppm-1.G ppm-1.H
ppm-2 ptp-1 ptp-10 ptp-2 ptp-3 ptp-4A2 ptp-5.1 ptp-5.2 ptp-5.3 ptp-8 ptpn-22 ptrg-1 R08A2.2 R08C7.8 R10F2.6 R13A5.11 R155.3 rpap-2 scpl-1 spe-54 spe-57 T04F3.3 T13H5.1 T16G12.7 T22C1.8
T25B9.2 T27A3.5 T28F4.3 tap-1 tns-1 vhp-1 VW02B12L.2 W01B6.6 W03D8.2 W03F11.4 W04A8.1 W09D10.4 Y113G7C.1 Y116A8C.37 Y22D7AR.7 Y39A3A.4 Y39B6A.30 Y40H4A.2 Y48G1C.5 Y48G9A.9 Y54F10BM.13 Y54F10BM.3 Y62F5A.10 Y69A2AR.19 Y69E1A.4
Y71G12B.30 Y71G12B.31 Y80D3A.8 Y94H6A.7 ZC477.2 ZK354.8 ZK354.9 ZK484.7 ZK616.65 ZK809.1 ZK938.1

GO term: phosphoprotein phosphatase activity
Catalysis of the reaction: a phosphoprotein + H2O = a protein + phosphate. Together with protein kinases, these enzymes control the state of phosphorylation of cellular proteins and thereby provide an important mechanism for regulating cellular activity.
Identifier: GO:0004721
Synonyms: phosphoprotein phosphohydrolase activity; protein phosphatase activity
Parent terms: is a phosphatase activity; is a catalytic activity, acting on a protein
Child terms with annotated genes: protein serine/threonine phosphatase activity (71); protein tyrosine phosphatase activity (105); protein tyrosine/serine/threonine phosphatase activity (59); protein tyrosine/threonine phosphatase activity (2); transmembrane receptor protein phosphatase activity (3); MAP kinase phosphatase activity (2); protein histidine phosphatase activity (1)
